Organism: Mus musculus
Source: Mouse Genome Informatics, Mammalian Phenotype annotations of single-gene genotypes

Genes whose perturbation gives this phenotype (6):
- Dll4 (delta like canonical Notch ligand 4): Dll4<tm1Nwg>/Dll4<+> PMID:15520367
- Foxo1 (forkhead box O1): Foxo1<tm1Whb>/Foxo1<tm1Whb> PMID:14978268
- Hoxa1 (homeobox A1): Hoxa1<tm3.1Mrc>/Hoxa1<tm3.1Mrc> PMID:21940751
- Kctd10 (potassium channel tetramerisation domain containing 10): Kctd10<tm1.2Zji>/Kctd10<tm1.2Zji> PMID:25401743
- Otulin (OTU deubiquitinase with linear linkage specificity): Otulin<m3Sapc>/Otulin<m3Sapc> PMID:23708998; Otulin<m8Sapc>/Otulin<m8Sapc> PMID:23708998
- Rpgrip1l (Rpgrip1-like): Rpgrip1l<tm1a(EUCOMM)Wtsi>/Rpgrip1l<tm1a(EUCOMM)Wtsi>

Further genes annotated to more specific terms (9):
- Chtop (chromatin target of PRMT1)
- Crim1 (cysteine rich transmembrane BMP regulator 1)
- Pth1r (parathyroid hormone 1 receptor)
- Morc2a (microrchidia 2A)
- Setd5 (SET domain containing 5)
- Psph (phosphoserine phosphatase)
- Sh3pxd2a (SH3 and PX domains 2A)
- Rala (Ras like proto-oncogene A)
- B9d2 (B9 protein domain 2)

Phenotype: abnormal internal carotid artery morphology
any structural anomaly of the terminal branch of the left or right common carotid artery which supplies oxygenated blood to the brain and eyes
Identifier: MP:0012730
Synonyms: abnormal internal carotid morphology
Parent terms: is a abnormal carotid artery morphology
Child terms with annotated genes: abnormal parasellar internal carotid artery branch morphology (1); abnormal internal carotid artery topology (2); absent canalicular internal carotid artery segment (2); absent parasellar internal carotid artery (3); anastomosis between internal carotid artery and basilar artery (6)
